PMC10857240__F1
Homo sapiens, Harmonizome dataset PFOCR Pathway Figure Associations 2024

Proteins and genes involved in chlorophyll synthesis pathway (Pathway Figure Optical Character Recognition, )

Study: PMC10857240
Link: https://pfocr.wikipathways.org/figures/PMC10857240__F1.html
Set type: pathway
Association: protein-pathway associations extracted from figures in published literature
Measurement: association by literature curation

Genes (8):
CHIA, CPOX, HMBS, MGP, POR, PPOX, UROD, UROS
